# ubiquitin ligase complex (GO:0000151)

Organism: Mus musculus
Source: miEAA, GO Annotations indirect mature

microRNAs (162):
mmu-miR-665-3p, mmu-miR-141-3p, mmu-miR-19b-3p, mmu-miR-717, mmu-miR-1928, mmu-miR-342-3p, mmu-miR-129-2-3p, mmu-miR-410-3p, mmu-miR-3069-5p, mmu-miR-3071-5p, mmu-miR-1264-3p, mmu-miR-466j, mmu-miR-466m-5p, mmu-miR-1188-5p, mmu-miR-669e-5p, mmu-miR-3084-3p, mmu-miR-216b-5p, mmu-miR-466q, mmu-miR-222-3p, mmu-miR-712-5p, mmu-let-7b-5p, mmu-miR-1958, mmu-miR-200a-3p, mmu-miR-669c-5p, mmu-miR-9-5p,
mmu-miR-759, mmu-miR-5119, mmu-miR-199a-5p, mmu-miR-466i-3p, mmu-miR-382-3p, mmu-miR-10a-5p, mmu-miR-200c-3p, mmu-miR-590-5p, mmu-miR-3473c, mmu-miR-34b-5p, mmu-miR-466l-3p, mmu-miR-30e-5p, mmu-miR-669a-3-3p, mmu-miR-297a-5p, mmu-miR-1195, mmu-miR-714, mmu-miR-339-5p, mmu-miR-3064-5p, mmu-miR-17-5p, mmu-miR-466c-3p, mmu-miR-574-5p, mmu-miR-15a-5p, mmu-miR-125a-3p, mmu-miR-344d-3p, mmu-miR-541-5p,
mmu-miR-3060-3p, mmu-miR-24-3p, mmu-miR-425-5p, mmu-miR-292a-5p, mmu-miR-743b-3p, mmu-miR-344e-3p, mmu-miR-873a-5p, mmu-miR-3089-5p, mmu-miR-7212-3p, mmu-miR-669n, mmu-miR-216a-5p, mmu-miR-465a-5p, mmu-miR-3082-5p, mmu-miR-200b-3p, mmu-miR-669m-5p, mmu-miR-221-3p, mmu-miR-3085-3p, mmu-miR-350-3p, mmu-miR-301b-3p, mmu-miR-465c-5p, mmu-miR-667-3p, mmu-miR-223-3p, mmu-miR-544-3p, mmu-miR-466p-3p, mmu-miR-804,
mmu-miR-876-5p, mmu-miR-181a-5p, mmu-miR-1896, mmu-miR-3470b, mmu-miR-146a-5p, mmu-miR-706, mmu-miR-1199-5p, mmu-miR-1b-5p, mmu-miR-466f-3p, mmu-miR-124-3p, mmu-miR-290a-5p, mmu-miR-338-3p, mmu-miR-5125, mmu-miR-503-5p, mmu-miR-362-5p, mmu-miR-484, mmu-miR-3088-3p, mmu-miR-431-5p, mmu-miR-3110-5p, mmu-miR-3475-3p, mmu-miR-19a-3p, mmu-miR-5134-5p, mmu-miR-494-3p, mmu-miR-329-3p, mmu-miR-669a-3p,
mmu-miR-129-5p, mmu-miR-324-3p, mmu-miR-546, mmu-miR-190a-5p, mmu-miR-505-5p, mmu-miR-880-3p, mmu-miR-3965, mmu-miR-3077-3p, mmu-miR-543-3p, mmu-miR-497a-5p, mmu-miR-26a-5p, mmu-miR-465b-5p, mmu-miR-1192, mmu-miR-3106-5p, mmu-miR-5101, mmu-miR-466b-3p, mmu-miR-16-5p, mmu-miR-10b-5p, mmu-miR-361-5p, mmu-miR-466h-5p, mmu-miR-376c-3p, mmu-miR-195a-5p, mmu-miR-15b-5p, mmu-miR-493-3p, mmu-miR-709,
mmu-miR-149-5p, mmu-miR-3087-3p, mmu-miR-878-3p, mmu-miR-5133, mmu-miR-669c-3p, mmu-miR-7b-5p, mmu-miR-758-3p, mmu-miR-466o-3p, mmu-miR-467f, mmu-miR-433-3p, mmu-miR-290b-5p, mmu-miR-5135, mmu-miR-363-5p, mmu-miR-669o-3p, mmu-miR-298-5p, mmu-miR-3964, mmu-miR-760-5p, mmu-miR-322-5p, mmu-miR-3065-5p, mmu-miR-362-3p, mmu-miR-677-5p, mmu-miR-743a-3p, mmu-miR-335-3p, mmu-miR-139-5p, mmu-miR-495-3p,
mmu-miR-3063-3p, mmu-miR-125b-5p, mmu-miR-136-5p, mmu-miR-3068-5p, mmu-miR-344b-3p, mmu-miR-323-5p, mmu-miR-1907, mmu-miR-129-1-3p, mmu-miR-340-5p, mmu-miR-21a-5p, mmu-miR-466m-3p, mmu-miR-5114
